Organism: Drosophila melanogaster
Source: Alliance of Genome Resources curated wild-type expression

Genes expressed here (2):
- Obp19d (Odorant-binding protein 19d): (adult stage, in situ reporter) PMID:11456419
- sens (senseless): (early third instar larval stage, immunohistochemistry) PMID:19515698

Further genes annotated to more specific terms (1):
dpr1

Structure: triple row of wing sensilla
Three rows of sensilla proximally located on the anterior wing margin. The boundary between the triple row and the double row is a short distance distal of the point where the second longitudinal vein merges with the wing margin.
Identifier: FBbt:00004327
Parent terms: is a array of sensillum rows; part of wing margin
Child terms with annotated genes: ventral row of triple row of wing sensilla (1)
